GO term: phosphatidylethanolamine N-methyltransferase activity
Species: Aspergillus nidulans FGSC A4
Database: Gene Ontology annotations
Description: Catalysis of the reaction: S-adenosyl-L-methionine + phosphatidylethanolamine = S-adenosyl-L-homocysteine + H+ + phosphatidyl-N-methylethanolamine.
Identifier: GO:0004608
Parent terms: is a N-methyltransferase activity; is a S-adenosylmethionine-dependent methyltransferase activity
Aspect: molecular function
Evidence codes: IBA biological aspect of ancestor; IEA electronic annotation

Genes annotated directly (1):
- choA: enables, IBA; IEA
